Organism: Mus musculus
Source: DoRothEA, low-confidence levels D and E
Confidence scale: A (highest, curated) to E (lowest, predicted from motifs or co-expression)

Confidence E, positive mode of regulation (1398):
1600014C10Rik, 1700024G13Rik, 1700123O20Rik, 2310011J03Rik, 2310022A10Rik, 2810459M11Rik, 4833439L19Rik, 4930578I06Rik, 4931414P19Rik, 5031439G07Rik, 5730409E04Rik, 6430548M08Rik, A4galt, Aars1, Abcb8, Abcc3, Abcf2, Abhd4, Abl1, Ablim2, Acap3, Acat1, Ace2, Acot10, Acot9,
Acox1, Actb, Actn1, Actn4, Actr1a, Adam15, Adamts2, Adamts9, Adamtsl4, Adcy3, Add1, Adissp, Adora2a, Aga, Ago2, Agpat1, Agtrap, Aida, Aifm2, Akap10, Akap12, Akirin2, Akt1, Aldh3a2, Aldh5a1,
Alg1, Aloxe3, Amacr, Amdhd2, Ampd2, Ankrd12, Ankrd13b, Ankrd33b, Ankrd40, Ankrd53, Ankrd61, Anxa2, Anxa5, Anxa6, Aoc2, Ap1m1, Ap1s2, Ap2a1, Ap2a2, Ap2m1, Ap5z1, Apba3, Apbb1, Apex1, Apol10a,
Apol10b, Apol11a, Apol11b, Apol9a, Apol9b, Araf, Arfgef2, Arfrp1, Arhgap17, Arhgap23, Arhgap45, Arhgap6, Arhgdia, Arhgef10, Arhgef16, Arhgef17, Arhgef2, Arhgef26, Arhgef9, Arl2, Arl8a, Armc9, Armcx2, Armcx3, Armcx4,
Armcx6, Arpc1b, Arpc4, Arrb2, Arrdc1, Arsk, Aspscr1, Atf4, Atg9a, Atl3, Atn1, Atp11c, Atp13a2, Atp2b4, Atp5me, Atp6v0a1, Atp6v0d1, Atp6v1g1, Atp6v1h, Atp7a, Atxn1l, Atxn2l, Atxn7l3, Aup1, AW549877,
Axl, B3galt6, B3gat3, B4galnt3, B4galt3, B4galt5, B9d2, Bag3, Bag6, Bahd1, Bax, BC024978, Bcap31, Bcl2l1, Bcl2l2, Bcl3, Bcl6, Bcl7b, Bcr, Bdh1, Bdnf, Best1, Bex1, Bex2, Bex3,
Bhmt2, Bicd2, Bin1, Bin3, Blnk, Bloc1s1, Bmi1, Bmp1, Bmp4, Borcs8, Bpnt1, Bptf, Brdt, Brox, Brsk2, Bsg, Btbd6, C1qtnf1, C1ra, C1rb, C1rl, C1s1, C1s2, C3, Cacna2d4,
Calhm2, Calu, Camk1, Camsap1, Camsap2, Camta1, Camta2, Cap1, Capn10, Capn7, Card19, Casc3, Catsperd, Cbarp, Cbl, Cbx6, Cc2d1b, Cc2d2a, Ccar1, Ccdc107, Ccdc112, Ccdc124, Ccdc13, Ccdc137, Ccdc69,
Ccdc71l, Ccdc9, Ccm2, Ccnd3, Ccnt1, Cct7, Cd151, Cd164, Cd2bp2, Cd320, Cd59a, Cd59b, Cd63, Cd81, Cd99l2, Cdc25b, Cdc26, Cdc37l1, Cdc42ep2, Cdc42ep4, Cdc42se1, Cdipt, Cdk16, Cdk2, Cdk20,
Cdk2ap2, Cdk4, Cdkl3, Cdkn2d, Cdr2, Cdr2l, Cebpb, Celf6, Cenpb, Cep63, Cers2, Cers5, Chaf1a, Chd3, Chic1, Chmp4c, Chmp7, Chrdl2, Chst15, Chst3, Ciao2b, Cisd3, Clcf1, Clcn5, Clcn6,
Clcn7, Clec16a, Clic1, Clmp, Cln3, Clpb, Clptm1l, Clstn3, Clu, Cnih4, Cnn3, Cnot12, Cnppd1, Coa7, Col4a1, Col4a2, Col5a3, Colec11, Colgalt1, Commd3, Commd4, Comtd1, Cops7a, Coq4, Coq8b,
Coro1b, Coro1c, Coro7, Cox7a1, Crb3, Creb3, Crk, Crocc, Crtc3, Cryab, Csf1, Csgalnact2, Csnk1d, Cspg4, Csrnp2, Cstb, Ctdnep1, Ctdsp2, Ctif, Ctnna1, Ctnnb1, Ctps1, Ctsb, Ctsd, Cttn,
Cuta, Cyb5r3, Cyp4a10, Cyp4a30b, Cyp4a31, Cyp4a32, Cyren, Cystm1, Cyth3, D8Ertd738e, Dapk3, Daxx, Dazap1, Dck, Dctn2, Dctn4, Dcun1d3, Ddrgk1, Ddt, Ddx19a, Ddx19b, Ddx23, Ddx5, Dedd, Degs1,
Degs1l, Dennd1a, Dennd1b, Dennd2a, Dennd2b, Dennd3, Dennd4b, Dennd5a, Dennd6a, Depdc1a, Dexi, Dhdds, Dhps, Dhx34, Dip2b, Dlgap4, Dmac2, Dmtn, Dnaaf1, Dnaaf9, Dnajb6, Dnajc16, Dnajc8, Dnmt3a, Dnttip1,
Dock11, Dohh, Dok1, Dop1b, Dpp9, Dpysl2, Dram1, Drc3, Dusp22, Dusp23, Dvl2, Dvl3, Dyrk1a, Dyrk1b, E2f4, E2f6, Ece1, Eepd1, Efhb, Ehbp1l1, Ehd2, Ehhadh, Eif1b, Eif2s1, Eif3b,
Eif3i, Eif5a2, Elavl1, Elmo2, Elovl5, Emc2, Emd, Eme1, Emilin1, Eml3, Emp3, Enkur, Eno1, Eno1b, Eno2, Ensa, Entpd6, Entrep3, Ephx2, Erp29, Esyt1, Etv1, Eva1c, Exoc3l2, Extl3,
Eya2, Fabp9, Fads3, Fahd1, Fam110a, Fam117a, Fam124a, Fam131a, Fam13a, Fam174c, Fam20c, Fam219a, Fam222b, Fam3a, Fam53c, Fasn, Fbh1, Fbrs, Fbxl12, Fbxl16, Fbxl5, Fdx2, Fermt2, Fgf11, Fgfr1,
Fhip2b, Fhl3, Flii, Flna, Flot1, Flot2, Fmo4, Fmo5, Fndc3a, Fndc4, Foxk2, Foxm1, Foxp4, Frk, Frmd4a, Frmd8, Fstl3, Ftl1, Ftl1-ps1, Ftsj1, Fuca1, Fundc2, Fut1, Fxr2, G6pd2,
G6pdx, Gaa, Gabarap, Gabrr2, Galm, Galns, Galnt2, Galnt2l, Garem2, Gas7, Gata4, Gatad2a, Gatd1, Gbe1, Gbgt1, Gbp2, Gbp2b, Gckr, Gdi1, Get3, Get4, Gfpt2, Gga2, Ggt1, Ggt6,
Gigyf2, Git1, Gk, Gla, Glb1l, Glipr2, Glis2, Glrx, Glyr1, Gmip, Gmnn, Gna12, Gna13, Gnai2, Gnb1, Gnb2, Gnl1, Gnptg, Gns, Gpc1, Gpm6b, Gpr108, Gpr4, Gps2, Gpx1,
Gpx3, Gramd1a, Grina, Gripap1, Grwd1, Gsdme, Gsk3a, Gspt1, Gsto1, Gstz1, Gtf2e2, Gtf2h1, Gtpbp2, Gtpbp6, Gucy2c, Guf1, Gypc, Gzf1, H13, H2-Q5, H2-T13, H6pd, Habp4, Hacl2, Hagh,
Hapstr1, Hdac5, Hdac7, Hdgf, Hdlbp, Helq, Hexa, Hgs, Hnrnpd, Hnrnph2, Hnrnpm, Hoxa1, Hoxa7, Hoxa9, Hoxb3, Hoxc5, Hoxd11, Hps3, Hps4, Hps5, Hsd17b8, Hsdl1, Hsf1, Hsp90ab1, Hspb1,
Hspb6, Hspb8, Hspbap1, Hspg2, Htatip2, Htra2, Hyou1, Ier5l, Ifi208, Ifi213, Ifi214, Ifitm1, Ifitm2, Ifitm3, Ifitm6, Ifitm7, Ifngr2, Igf2r, Igfbp4, Ikbkb, Il15ra, Il17d, Il17ra, Il20rb, Il22ra1,
Il4ra, Il6st, Ilf3, Ilrun, Inpp5k, Ints1, Iqsec1, Isg20l2, Itga3, Itga5, Itgb1bp1, Itgb5, Itpk1, Itpkc, Itsn1, Jdp2, Jmjd6, Jmjd8, Josd1, Jpt2, Katna1, Kcnk15, Kcnu1, Kctd10, Kctd17,
Kctd2, Kctd21, Kdelr1, Kdm2a, Kdm4c, Kdm6a, Khsrp, Kif1c, Kif7, Kirrel1, Klc1, Klc2, Klf6, Klhl12, Klhl22, Klhl25, Klhl29, Kpna6, Ksr1, Kxd1, Lactb2, Lama5, Lamp1, Lamtor5, Larp6,
Lasp1, Lats2, Lbh, Ldhb, Lefty1, Lefty2, Leng9, Lgals1, Lilra5, Lilra6, Limk2, Lin28a, Lin52, Litaf, Lmna, Lmo7, Lnpk, Lnx2, Lonp1, Loxl3, Lpcat1, Lrba, Lrfn3, Lrp1, Lrp10,
Lrp3, Lrrc37a, Lrrc41, Lrrc42, Lrrc8a, Lsm10, Ltbr, LTO1, Luzp1, Lyplal1, Lzts2, Macf1, Mad2l2, Maea, Maff, Mafg, Map1b, Map2k2, Map3k12, Map3k3, Map3k6, Map3k8, Map4, Map4k4, Map7d1,
Map7d3, Mapk1, Mapk11, Mapk3, Mapk7, Mapkap1, Mapkapk2, Mapre1, Marchf8, Marf1, Mast2, Mboat2, Mboat7, Mcam, Mcm2, Mcoln1, Mcrip1, Mcub, Mdfic, Med13l, Med15, Med28, Mefv, Megf8, Mfge8,
Mfhas1, Mgat1, Mgst1, Mical3, Micos13, Micu1, Mid1, Mims1, Minar1, Mipep, Mis18a, Mkrn2os, Mllt1, Mlxip, Mmd, Mmp14, Mnt, Mob3a, Mob3c, Morc2a, Morc2b, Morf4l1, Morf4l2, Mpp7, Mprip,
Mpv17, Mpzl1, Mrap, Mras, Mrfap1, Mroh1, Mrpl27, Mrpl36, Mrps18c, Mrps2, Mrtfa, Msl1, Msn, Msrb2, Mta2, Mtarc1, Mtch1, Mthfr, Mtmr12, Mtrf1l, Mvp, Mydgf, Myh9, Myl6, Myo18a,
Myo1c, Myo9b, Naa40, Nabp1, Nacc2, Nadk, Nagpa, Napa, Nat8l, Natd1, Nckap5l, Nckipsd, Ndel1, Ndufa7, Ndufs2, Ndufs6, Nectin2, Nelfe, Net1, Neu1, Neurl2, Nfatc3, Nfe2l2, Nfic, Nfkb2,
Nfkbib, Ngrn, Nipsnap1, Nipsnap2, Nlgn2, Nlrp10, Nme2, Nme4, Nmt1, Nnmt, Noazfp, Nod1, Nono, Npc1, Nphp4, Npm2, Npr1, Nr1d2, Nr1h2, Nr2c2ap, Nrbf2, Nrip3, Nrl, Nrm, Nsfl1c,
Nsmf, Nt5dc1, Nthl1, Ntmt1, Nucb1, Nudc, Nudcd3, Numbl, Nutf2, Nutf2-ps1, Oaz1, Ociad1, Odad3, Odf2, Ogdhl, Olfm2, Osbpl1a, Osbpl5, Osgep, Osgin1, Osmr, Ostm1, Otud1, Otud5, Palm,
Pappa, Parva, Parvb, Patl1, Pbx2, Pcbp1, Pced1a, Pcx, Pde1b, Pdgfb, Pdik1l, Pdlim4, Pdp1, Pea15a, Pecr, Pef1, Pelo, Pes1, Pet117, Pex5, Pex7, Pfdn2, Pfkfb3, Pgam1, Pgap6,
Pgd, Pgs1, Phc2, Phf13, Phf20l1, Phf21a, Phf23, Phf3, Phldb2, Phlpp2, Pi4k2a, Pi4ka, Pias4, Picalm, Pierce1, Piezo1, Pip4k2c, Pip4p1, Pip5k1a, Pip5k1c, Pira2, Pirb, Pisd, Pitpnm1, Pitpnm2,
Pja1, Pkdcc, Pkig, Pkm, Pkn1, Pknox1, Plaat3, Plat, Plbd2, Plcb3, Pld3, Pld6, Plekha4, Plekhg2, Plekhm1, Plekhm2, Plekhn1, Plekho1, Plekho2, Plin2, Plk4, Plod2, Plod3, Plp2, Plpp2,
Plpp6, Plppr2, Plxna3, Pml, Pnma1, Pnpla6, Pofut4, Pold4, Polg, Polr1d, Polr2e, Polr2h, Polr2l, Polr3c, Por, Ppa1, Pparg, Ppargc1a, Ppfibp2, Ppme1, Ppp1r12c, Ppp1r18, Ppp1r9b, Ppp2r3d, Ppp2r5b,
Ppp6r3, Praf2, Prdx6, Prdx6b, Prickle3, Prkcsh, Prmt1, Prmt3, Proser2, Prr14, Prrc2a, Psma7, Psmb4, Psmb8, Ptbp1, Ptch1, Ptdss2, Ptgis, Ptk2b, Ptp4a2, Ptpn12, Ptpn23, Ptprs, Pvr, Pxdc1,
Pxdn, Pxn, Pycr1, Pygl, Pygo2, Qtrt1, R3hdm4, Rab11fip3, Rab11fip5, Rab13, Rab21, Rab26, Rab27b, Rab31, Rab34, Rab35, Rab36, Rab3gap2, Rab5a, Rab5c, Rab6b, Rabac1, Rabep1, Rad23a, Rad9a,
Rai14, Raly, Ran, Rangap1, Rangrf, Rap1b, Rara, Rasa3, Rasal3, Rasip1, Rasl11a, Rassf2, Rbbp4, Rbbp6, Rbl1, Rbm15, Rbms1, Rbpms, Rbpms2, Rcan1, Rcan3, Rcbtb1, Rcn1, Rcn3, Rela,
Rell2, Retreg2, Rfxank, Rgma, Rgs12, Rgs3, Rheb, Rhno1, Rhoc, Rhog, Rhoq, Ric1, Ric8a, Rilpl1, Rin3, Riok1, Ripk2, Ripor1, Rmc1, Rnf10, Rnf115, Rnf145, Rnf146, Rnf24, Rnf41,
Rnh1, Rnmt, Rom1, Rpa1, Rps28, Rps6kl1, Rragb, Rras, Rspry1, Rtf2, Rtl8a, Rtl8b, Rtl8c, Rtn4, Rusc2, Rxra, S100a10, S1pr2, S1pr3, Sack1g, Sacs, Sae1, Sag, Samd12, Samd13,
Samd4b, Samhd1, Sar1a, Sarm1, Sat1, Sbno1, Sbno2, Scaf4, Scmh1, Scrn1, Scyl1, Sdc3, Sdcbp, Sdf4, Sectm1a, Sectm1b, Selenon, Sema4c, Sema6b, Senp3, Sephs2, Sepsecs, Septin9, Serping1, Serpinh1,
Sertad3, Sesn2, Sf3b2, Sgcb, Sgo1, Sh2b2, Sh3gl1, Sh3kbp1, Sh3pxd2b, Sh3rf2, Shc1, Shisa5, Shkbp1, Shmt1, Sidt2, Sik3, Sipa1, Sirpa, Sirpb1a, Sirpb1b, Sirpb1c, Sirt1, Sirt7, Ski, Skic3,
Slc10a3, Slc12a4, Slc12a6, Slc12a7, Slc13a3, Slc16a13, Slc16a3, Slc16a9, Slc18b1, Slc25a32, Slc25a33, Slc25a38, Slc25a51, Slc26a11, Slc33a1, Slc35a3, Slc35a5, Slc35b2, Slc35c1, Slc35f6, Slc39a1, Slc39a13, Slc39a14, Slc41a1, Slc43a3,
Slc48a1, Slc4a2, Slc50a1, Slc9b2, Slco3a1, Smad3, Smg5, Smg6, Smim26, Smndc1, Smyd4, Snap29, Snapin, Snn, Snrnp48, Snrpa, Snx8, Socs2, Spaca6, Spart, Spata13, Specc1l, Spindoc, Spns1, Spred3,
Spry4, Spryd3, Sptbn1, Sqstm1, Srf, Srpx, Srrt, Ssb, Ssbp4, Ssh1, Ssr1, Ssrp1, St3gal1, St3gal2, St3gal4, St6galnac4, St6galnac6, Stard13, Stard3, Stard3nl, Stat3, Stat5a, Stat5b, Stat6, Stip1,
Stk10, Stk17b, Stk3, Stk31, Stk33, Stk40, Stmn1, Stom, Strn4, Stx11, Stx1a, Stx4a, Stx5a, Stx6, Stxbp1, Sub1, Sumf1, Supt16, Supv3l1, Surf4, Syde1, Syngap1, Synpo, Szrd1, Tada1,
Taf6, Taf6l, Taf8, Tagln2, Tap1, Tapbp, Tapbpl, Tarbp1, Tatdn2, Tbc1d1, Tbc1d10b, Tbc1d16, Tbc1d20, Tbc1d25, Tbcb, Tbkbp1, Tceal1, Tceal3, Tceal5, Tceal6, Tceal8, Tcf7l1, Tcn2, Tcof1, Tead2,
Tead3, Tead4, Tent4a, Tep1, Tesk1, Tex12, Tgfb1, Tgfb1i1, Thap11, Thnsl1, Thop1, Ticam1, Timm13, Timp1, Tkt, Tktl2, Tlcd2, Tle3, Tle5, Tln1, Tm9sf1, Tm9sf4, Tmbim1, Tmc6, Tmem109,
Tmem116, Tmem117, Tmem150a, Tmem184b, Tmem204, Tmem214, Tmem258, Tmem43, Tmem80, Tnfaip3, Tnfrsf14, Tnfrsf1a, Tnfrsf1b, Tnip1, Tnip2, Tnpo2, Tns2, Tom1l2, Tomm40l, Top1mt, Tpbg, Tpd52l2, Tpm4, Tpp1, Tpra1,
Tpst1, Tpte, Traf7, Tram2, Trappc2l, Trappc3, Trappc5, Trappc8, Trim16, Trim47, Trim55, Trim56, Trim8, Trio, Trip10, Trip6, Trpm7, Trub2, Tsc1, Tsc2, Tsc22d2, Tsen2, Tshz3, Tspan17, Tsr3,
Tssc4, Ttyh3, Tubb5, Tulp3, Twist2, Txlna, Txlng, Txnrd1, Tyro3, U2af2, U2surp, Uba1, Ubap1, Ubap2, Ubap2l, Ube2b, Ube2d3, Ube2e2, Ube2g2, Ube2i, Ube2l6, Ube2q1, Ube2v2, Ube2z, Ube4b,
Ubfd1, Ubn1, Ubqln4, Ubtd1, Ubxn6, Ufd1, Ugt1a1, Uhrf2, Unc45a, Uqcrc2, Usb1, Ushbp1, Usp28, Usp31, Usp32, Usp35, Usp42, Vamp5, Vapa, Vasp, Vps11, Vps16, Vps26a, Vps26c, Vps33a,
Washc2, Wbp1l, Wbp2, Wdr1, Wdr27, Wdr37, Wdr81, Wdr90, Wfikkn1, Wipf2, Wiz, Wsb1, Wwp2, Wwtr1, Xkr9, Xpo6, Xylt1, Ybx2, Yipf1, Ykt6, Ywhag, Ywhah, Zbtb40, Zbtb47, Zbtb7a,
Zbtb7b, Zbtb8os, Zc3h11a, Zc3h18, Zc3h7b, Zcchc24, Zdhhc11, Zdhhc18, Zdhhc7, Zdhhc9, Zfand3, Zfp143, Zfp292, Zfp317, Zfp512, Zfp711, Zfp92, Zfyve26, Zfyve27, Znfx1, Znrd2, Zscan10, Zyx

Transcription factor: Tfe3 (transcription factor E3)
